# HEY1 (hes related family bHLH transcription factor with YRPW motif 1)

Organism: Homo sapiens
Source: ChEA3 tissue library, ovary
Content: genes co-expressed with the factor in samples of this tissue

Co-expressed genes (300):
HS6ST2, PIGCP1, SMOC1, MRPS35P3, RP13-39P12.2, OR14A16, CA9, OTOR, MSH5-SAPCD1, CYCSP24, AC024162.2, AC005682.6, LHX4, AC013268.3, PRTN3, ATXN7L2, ADSS1, MTARC1, RP11-272L13.4, MSMP, SPINK13, DUSP21, BASP1, RP11-424E7.6, CFAP45,
ZFY, RP11-1094M14.7, MFAP1P1, AP000351.3, KIF26A, OR52U1P, RP11-248J23.5, PPM1J, CCDC150P1, HCN2, RP3-343K2.4, HR, CTC-303L1.1, TMED10P2, APOOP3, TRBV5-1, RP11-451F14.1, YME1L1P1, ALPI, GS1-531I17.2, RP11-114H7.1, RP11-136I14.3, PABPC1P9, DCAF13P1, ZSWIM5P3,
RP11-3M1.3, SPANXN5, MTCO2P21, CHRNA9, PSMA2P1, FTH1P11, PPDPFL, MTCYBP32, AC073150.6, RP11-108N13.1, MARK3P3, MYDGF, HOXA11, SALL3, LILRP2, RAB28P5, ARL14EPL, RP11-570P14.1, RCCD1, BSG, RP1-228P16.1, LIMCH1, HMG20B, HOXB4, RPL35P2,
RP11-532L16.1, FOXF2, RP11-77B22.1, RPL31P52, RP11-188I24.1, BTBD3, ASIC2, IL20RB, MFSD12, P3H4, CTA-246H3.11, RP11-453E17.4, ST13P5, MTND3P10, RCN1, ZNF547, GOLGA1, RP11-403P17.5, MIPEPP3, BMPR1AP1, CTD-2140B24.4, RP11-340M11.1, RP4-633I8.3, TLCD5, CCDC17,
HTR2A, FOXC2, MAPK4, RP11-463D19.2, RNF32, SEPHS1P7, RP11-260N14.1, MTND5P19, RP13-383K5.4, SNAI1P1, RP11-562I5.2, MRPL53P1, PRRT1, CHCHD2P4, AC005559.3, RP13-512J5.1, RAET1K, PTMAP2, RNF25, LAS1L, PODXL2, GS1-124K5.10, KB-1027C11.4, BAG1, FRG1KP,
FOXF1, SLC39A3, CDA, KYAT1, C10orf90, HSPA8P3, RP11-618P13.1, SLF1, SERPINB6, VDAC1P5, RP3-455H14.1, RP11-284B18.3, RP11-425L10.1, RP11-467L19.11, FSTL3, SFXN3, RP11-141P6.1, RP11-190A12.7, KDM4D, TRABD2A, PCSK1, TEX46, FAM47DP, CRTAP, C11orf86,
AC004453.8, RP11-9J18.1, IMPA2, GCNT2P1, RP11-348A7.1, PRR25, RP3-407E4.3, RP11-1348G14.6, HDX, WNT6, GAL3ST2, AC010900.2, ARMCX5, PDXP, TROAP, TCFL5, ZIK1P1, CSNK1G2, SLC24A3, TOMM40, LRP11, MIER2, RP11-10I6.2, PSMB3P2, OR14K1,
CTXND1, RP13-685P2.7, RP11-93M12.1, PIEZO1, RP11-2C24.5, ZACNP1, SPMIP11, RP11-521C10.1, SPDYC, FLYWCH2, ANKRD9, LYPD3, RP11-347C18.4, RP1-3E10.2, HEMGN, PITX1, LPCAT1, AC006335.11, SPAG6, RP11-347C18.1, FAM229A, RP11-137N23.1, TEX21P, INHCAP, CTB-75G16.1,
FGF22, CAMKK1, RGP1, RP11-308D16.1, ZFP57, GLP2R, C1QL1, GOLM1, RP3-339A18.3, UST, CENPH, MTND4P35, NBPF8, RP11-686D22.10, SLC22A5, PITX3, HOXC11, ATG9A, RAET1G, CDYL2, DDX59, CDT1, PKN3, AC010150.1, AL772307.1,
RAET1E, AC018804.6, KANK4, AL022578.1, PPIAP7, TIMP4, ASB9P1, CH17-140K24.5, AKAP4, CTB-162E12.1, EIF5A, SF3A2, C11orf91, RPUSD2, CIB1, SLC22A14, ANKRD13B, RASD2, SPRED2, C9orf153, EME1, CTD-2139B15.1, SHB, GS1-164F24.1, RP11-452D2.1,
ALX3, OXCT2, CTD-2010I16.1, EEF1GP6, CD55, ZNF602P, GGTA1P, SPAG5, SAPCD1, ENDOG, ZNF232, SEMA3B, RP11-831F12.3, NUDC, CYCSP10, RP11-123J14.4, KIFC3, MTCO1P30, AC084219.2, GLULP4, MTND6P18, IFRD2, GFM2, ZNRF2P1, OTULINL,
RP11-468E2.6, CPS1, TKT, CLPP, AF196972.4, RP4-740C4.5, BTF3P12, RPL21P10, GPX4, RP11-573D15.1, RP4-559A3.7, CTD-3030D20.1, MXD3, CDC25A, FDPSP1, RP11-537I16.2, KCTD9P2, RP11-258C19.4, GPR85, METAP1D, RASSF3, IGLV3-32, RHOF, BATF3, AC002543.2
